Organism: Macaca mulatta
Source: Gene Ontology annotations
Aspect: molecular function
Evidence codes: IEA electronic annotation

Genes annotated directly (1):
- GOT1 (glutamic-oxaloacetic transaminase 1): enables, IEA

GO term: L-cysteine:2-oxoglutarate transaminase activity
Catalysis of the reaction: L-cysteine + 2-oxoglutarate = 2-oxo-3-sulfanylpropanoate + L-glutamate.
Identifier: GO:0047801
Synonyms: cysteine transaminase activity; L-cysteine:2-oxoglutarate aminotransferase activity
Parent terms: is a amino acid transaminase activity
